Organism: Homo sapiens
Source: Enrichr library Rummagene transcription factors
Set type: gene sets mined from supplementary tables of open-access papers
Resource: https://rummagene.com/

Genes (16):
- DBX1 (developing brain homeobox 1)
- DBX2 (developing brain homeobox 2)
- FOXN4 (forkhead box N4)
- GSX1 (GS homeobox 1)
- IRX3 (iroquois homeobox 3)
- IRX5 (iroquois homeobox 5)
- MSX1 (msh homeobox 1)
- NKX2-2 (NK2 homeobox 2)
- NKX6-1 (NK6 homeobox 1)
- NKX6-2 (NK6 homeobox 2)
- OLIG2 (oligodendrocyte transcription factor 2)
- OLIG3 (oligodendrocyte transcription factor 3)
- PAX3 (paired box 3)
- PAX6 (paired box 6)
- PAX7 (paired box 7)
- PRDM12 (PR/SET domain 12)

Gene set: PMC8140076-41467 2021 23294 MOESM3 ESM.xlsx-Spinal Progenitor Domains-PAX6 PAX6
Study: PMC8140076
